Organism: Homo sapiens
Source: miEAA, miRTarBase mature

microRNAs (1):
hsa-miR-335-5p

microRNA set: CFP
